Organism: Mus musculus
Source: Gene Ontology annotations
Aspect: biological process
Evidence codes: IBA biological aspect of ancestor; IDA direct assay; IEA electronic annotation; IMP mutant phenotype; ISO sequence orthology

Genes annotated directly (8):
- Abl1 (Abl proto-oncogene 1, non-receptor tyrosine kinase): involved in, ISO; IEA
- Arhgef9 (CDC42 guanine nucleotide exchange factor 9): involved in, IDA (occurs in GABA-ergic synapse; occurs in brain) PMID:17690689; IMP (occurs in GABA-ergic synapse; occurs in brain) PMID:17690689; IBA
- Eef1a2 (eukaryotic translation elongation factor 1 alpha 2): involved in, ISO
- Gap43 (growth associated protein 43): involved in, ISO; IEA
- Nptxr (neuronal pentraxin receptor): involved in, IDA (occurs in glutamatergic synapse; occurs in hippocampal formation) PMID:27986928; IMP (occurs in glutamatergic synapse; occurs in hippocampal formation) PMID:27986928
- Nrxn1 (neurexin I): involved in, IDA (occurs in glutamatergic synapse; occurs in hippocampal formation) PMID:15620359; IDA (occurs in GABA-ergic synapse; occurs in hippocampal formation) PMID:15620359; IMP (occurs in glutamatergic synapse; occurs in hippocampal formation) PMID:15620359; IMP (occurs in GABA-ergic synapse; occurs in hippocampal formation) PMID:15620359
- Sptbn2 (spectrin beta, non-erythrocytic 2): involved in, IDA (occurs in glutamatergic synapse; occurs in hippocampal formation) PMID:28576936; IMP (occurs in glutamatergic synapse; occurs in hippocampal formation) PMID:28576936
- Wnt5a (WNT family member 5A): involved in, ISO

Further genes annotated to more specific terms (22):
Abi3, Abi3bp, Caskin1, Cbln1, Cript, Fgfr1, Grid2, Il1rap, Iqsec2, Lats1, Lrfn1, Lrfn4, Lrrc4b, Lrrtm1, Lrrtm2, Nlgn1, Prickle1, Prickle2, Ptk2b, Ptprd, Ptprs, Sipa1l1

GO term: regulation of postsynaptic specialization assembly
Any process that modulates the frequency, rate or extent of postsynaptic specialization assembly, the aggregation, arrangement and bonding together of a set of components to form a postsynaptic specialization.
Identifier: GO:0099150
Parent terms: is a regulation of organelle assembly
Regulates: regulates postsynaptic specialization assembly
Child terms with annotated genes: regulation of postsynaptic density assembly (23)
